CHRAC1
Homo sapiens, Harmonizome dataset Pathway Commons Protein-Protein Interactions

chromatin accessibility complex 1. CHRAC1 is a histone-fold protein that interacts with other histone-fold proteins to bind DNA in a sequence-independent manner. These histone-fold protein dimers combine within larger enzymatic complexes for DNA transcription, replication, and packaging.[supplied by OMIM, Apr 2004] (NCBI Entrez Gene Database, 54108)

Link: http://www.ncbi.nlm.nih.gov/gene/54108
Set type: interacting protein
Association: protein-protein associations from low-throughput or high-throughput protein-protein interaction data
Measurement: association by data aggregation

Genes (98):
ADSS2, APEX1, APP, ARID1A, ARID2, BAZ1A, BRCA1, BRD7, BTAF1, CABIN1, CHMP4A, CKAP5, CLOCK, CRCP, CTBP1, CTCF, CUTA, DCK, DDX39B, DNTTIP1, EHMT1, EHMT2, ELAVL1, ESRRA, GOT1,
GTF2I, HDAC1, HDAC2, HMGB1, HMGB2, HMGB3, HPF1, INO80C, INO80E, MAX, MBD2, MDC1, MDM2, MIDEAS, MTA3, MTAP, MTCL3, NAV3, NFATC2, NFIA, NFIC, NGEF, NME1, NR2F1, NR2F2,
NR2F6, PARP2, PCNA, PKNOX1, POLE2, POLE3, PPP6R3, PRDM16, PTPN11, RAD50, RAN, RBBP7, S100A8, SAP130, SIN3B, SMARCA5, SMARCB1, SMARCC2, SMARCE1, SP1, SP3, SUMO2, TALDO1, TERF2, TERF2IP,
TFAP4, TFCP2, TFCP2L1, THOP1, THYN1, TOPBP1, TTF2, UBC, UBP1, UHRF2, UROD, USF2, VRK1, WIZ, XPC, XRCC5, YEATS2, ZBTB7A, ZBTB7B, ZHX3, ZNF335, ZNF462, ZZZ3
